Organism: Pseudomonas aeruginosa PAO1
Source: Gene Ontology annotations
Aspect: cellular component
Evidence codes: IBA biological aspect of ancestor

Genes annotated directly: part of, IBA (8):
tonB, hflC, tonB3, tonB2, PA2988, PA2986, PA2438, PA0072

Further genes annotated to more specific terms (127):
cysT, PA5230, PA4045, PA5231, modB, hisM, pstC, PA2203, PA5154, PA5155, PA2327, PA5376, phnE, PA1876, PA2307, wzt, PA3828, PA1340, PA5094, PA5095, hisQ, PA0324, PA0206, PA4504, PA4496,
spuH, PA3888, PA5388, PA5216, PA3938, PA0185, PA0325, PA3211, PA1496, znuB, PA2408, PA0030, PA1258, PA3827, PA5317, PA3538, PA2060, hasD, PA0326, cysW, pstA, PA1811, PA3252, PA4503, hitB,
motB, potC, PA5075, PA0313, spuG, tatB, PA0605, pvdE, PA3254, PA3236, aotQ, PA2341, PA1113, PA1809, PA1257, PA0204, PA4497, PA5096, PA3890, PA4455, PA5504, PA4193, PA3188, PA2340, PA3448,
PA4223, PA2678, PA4500, PA3315, tatA, PA0603, PA2058, tatC, PA4222, spuF, PA4461, wzm, motA, aotM, PA5103, cysA, PA3512, potB, PA3889, PA3316, PA2295, PA3313, potA2, PA3936, PA2059,
PA1810, PA0606, PA3383, PA1808, PA2811, PA0205, PA0860, PA4990, PA3187, PA3189, PA3443, PA4194, PA5248, PA5377, PA2339, PA5378, PA3253, PA3891, PA2202, motC, PA3228, PA4143, PA2409, znuC, PA4502,
PA1341, PA2351

GO term: plasma membrane protein complex
Any protein complex that is part of the plasma membrane.
Identifier: GO:0098797
Parent terms: is a membrane protein complex; part of plasma membrane
Child terms with annotated genes: voltage-gated potassium channel complex (1); TAT protein transport complex (3); high-affinity iron permease complex (1); ATP-binding cassette (ABC) transporter complex (118); bacterial-type flagellum stator complex (3); EmrE multidrug transporter complex (1)
